GO term: histone H3S28 kinase activity
Species: Homo sapiens
Database: Gene Ontology annotations
Description: Catalysis of the reaction: histone H3-serine (position 28) + ATP = histone H3-phosphoserine (position 28) + ADP. This reaction is the addition of a phosphate group to the serine residue at position 28 of histone H3.
Identifier: GO:0044022
Synonyms: histone kinase activity (H3-S28 specific); histone serine kinase activity (H3-S28 specific); histone-serine kinase activity (H3-S28 specific)
Parent terms: is a protein serine/threonine kinase activity; is a histone H3 kinase activity
Aspect: molecular function
Evidence codes: IEA electronic annotation; IMP mutant phenotype

Genes annotated directly (2):
- RPS6KA4 (ribosomal protein S6 kinase A4): enables, IMP PMID:12773393; IEA
- RPS6KA5 (ribosomal protein S6 kinase A5): enables, IMP PMID:12773393; IEA
